neuron-glial cell signaling
Mus musculus, Gene Ontology annotations

Cell-cell signaling that mediates the transfer of information from a neuron to a glial cell. This signaling has been shown to be mediated by various molecules released by different types of neurons, e.g. glutamate, gamma-amino butyric acid (GABA), noradrenaline, acetylcholine, dopamine and adenosine.

Identifier: GO:0150099
Synonyms: neuron-glia signaling; neuron-glia signalling; neuron-glial cell signalling; neurone-glia signaling; neurone-glia signalling; neurone-glial cell signaling
Parent terms: is a cell-cell signaling
Aspect: biological process
Evidence codes: IEA electronic annotation; IGI genetic interaction; ISO sequence orthology

Genes annotated directly (5):
- Adra1a (adrenergic receptor, alpha 1a): involved in, IGI with UniProtKB:P97714, UniProtKB:P97717 (has start location noradrenergic neuron; has end location Bergmann glial cell) PMID:10493741; IEA
- Adra1b (adrenergic receptor, alpha 1b): involved in, IGI with UniProtKB:P97714, Adra1a (has start location noradrenergic neuron; has end location Bergmann glial cell) PMID:10493741; IEA
- Adra1d (adrenergic receptor, alpha 1d): involved in, IGI with UniProtKB:P97717, Adra1a (has start location noradrenergic neuron; has end location Bergmann glial cell) PMID:10493741
- Gabbr1 (gamma-aminobutyric acid type B receptor subunit 1): involved in, ISO; IEA
- Gabbr2 (gamma-aminobutyric acid type B receptor subunit 2): involved in, ISO
